Organism: Homo sapiens
Source: miEAA, miRTarBase mature

microRNAs (1):
- hsa-miR-335-5p

microRNA set: IL22
